Organism: Mus musculus
Source: Gene Ontology annotations
Aspect: molecular function
Evidence codes: IBA biological aspect of ancestor; IDA direct assay; IEA electronic annotation

Genes annotated directly (2):
- Rimkla (ribosomal modification protein rimK-like family member A): enables, IDA PMID:20657015; IDA (part of L-glutamate catabolic process; occurs in cytosol) PMID:20657015; IDA PMID:21454531; IBA; 1 more
- Rimklb (ribosomal modification protein rimK-like family member B): enables, IDA PMID:20643647; IDA (part of L-glutamate catabolic process; occurs in cytosol) PMID:20657015; IBA; IEA

GO term: N-acetyl-L-aspartate-L-glutamate ligase activity
Catalysis of the reaction: ATP + N-acetyl-L-aspartate + L-glutamate = ADP + phosphate + N-acetylaspartyl-glutamate.
Identifier: GO:0072590
Parent terms: is a ligase activity, forming carbon-nitrogen bonds
